chemokine-mediated signaling pathway
Gallus gallus, Gene Ontology annotations

The series of molecular signals initiated by a chemokine binding to its receptor on the surface of a target cell, and ending with the regulation of a downstream cellular process, e.g. transcription.

Identifier: GO:0070098
Synonyms: chemokine-mediated signalling pathway
Parent terms: is a G protein-coupled receptor signaling pathway; is a cytokine-mediated signaling pathway; part of cellular response to chemokine
Child terms with annotated genes: chemokine (C-C motif) ligand 21 signaling pathway (1); chemokine (C-X-C motif) ligand 12 signaling pathway (4); C-X-C chemokine receptor CXCR4 signaling pathway (3); thrombopoietin-mediated signaling pathway (5)
Aspect: biological process
Evidence codes: IBA biological aspect of ancestor; IEA electronic annotation

Genes annotated directly: involved in, IEA (21):
- GPR75 (G protein-coupled receptor 75)
- E1BVU0
- A0A8V1AJP1
- PTK2B (protein tyrosine kinase 2 beta)
- CCR8L (C-C chemokine receptor 8 like)
- A0A8V1A8S3
- CXCRL (C-X-C motif chemokine receptor-like)
- CXCR5 (C-X-C motif chemokine receptor 5)
- ACKR4 (atypical chemokine receptor 4)
- CCR6 (C-C motif chemokine receptor 6)
- CCR8 (C-C motif chemokine receptor 8)
- GNAI1 (G protein subunit alpha i1)
- CCR4 (C-C motif chemokine receptor 4)
- A0A8V0ZI85
- CCR5 (C-C motif chemokine receptor 5)
- CCR2 (C-C motif chemokine receptor 2)
- CX3CR1 (C-X3-C motif chemokine receptor 1)
- XCR1 (X-C motif chemokine receptor 1)
- ACKR3 (atypical chemokine receptor 3)
- CCR9 (C-C motif chemokine receptor 9)
- CCR7 (C-C motif chemokine receptor 7)

Genes annotated directly: involved in, IBA (6):
CCL29, CCL30B, CCL31, CCLI8, CCLL33, CX3CL1

Further genes annotated to more specific terms (10):
CXCR4 ENTREP1 JAK2 MPL RBM15 SH2B3 STK39 THPO WBP1L WNK1
